Organism: Homo sapiens
Source: Rat Genome Database disease ontology annotations
Evidence codes: EXP inferred from experiment; IAGP association of genotype and phenotype; IDA direct assay; IEP expression pattern; ISO sequence orthology; ISS sequence or structural similarity; TAS traceable author statement

Genes annotated directly (34):
- ILDR1 (immunoglobulin like domain containing receptor 1): IAGP from ClinVar PMID:24033266
- SPP1 (secreted phosphoprotein 1): IEP PMID:25465469
- ELN (elastin): IDA PMID:16085695
- ADAMTSL2 (ADAMTS like 2): IAGP from ClinVar PMID:25741868
- MYLK (myosin light chain kinase): IAGP from ClinVar PMID:26017485
- THSD1 (thrombospondin type 1 domain containing 1): IAGP from ClinVar PMID:25741868
- NOTCH1 (notch receptor 1): IAGP from ClinVar PMID:16025100
- MITF (melanocyte inducing transcription factor): IAGP from ClinVar PMID:25741868
- PTGER4 (prostaglandin E receptor 4): IEP PMID:22570740
- ALOX5 (arachidonate 5-lipoxygenase): ISO PMID:17182931
- TGFBR2 (transforming growth factor beta receptor 2): EXP from CTD PMID:16885183; IAGP from ClinVar PMID:17576681; TAS PMID:18313409
- MMP9 (matrix metallopeptidase 9): EXP from CTD PMID:10231640
- JAG1 (jagged canonical Notch ligand 1): IAGP from ClinVar PMID:25741868
- KLF15 (KLF transcription factor 15): ISS from MouseDO
- SMAD2 (SMAD family member 2): IAGP from ClinVar PMID:25741868
- MYH9 (myosin heavy chain 9): IAGP from ClinVar
- MYH11 (myosin heavy chain 11): IAGP from ClinVar PMID:25741868
- AGT (angiotensinogen): EXP from CTD PMID:21925196
- FBN1 (fibrillin 1): IAGP from ClinVar PMID:16199547; IAGP from ClinVar PMID:16571647; IAGP from ClinVar PMID:17576681; 4 more | severity, ISO PMID:24071006
- AOC3 (amine oxidase copper containing 3): ISO PMID:16397885
- ATP7A (ATPase copper transporting alpha): ISS from MouseDO
- MIR145 (microRNA 145): disease progression, IEP PMID:25465469
- LOX (lysyl oxidase): ISO PMID:12417550
- SKI (SKI proto-oncogene): EXP from CTD PMID:23023332
- ARIH1 (ariadne RBR E3 ubiquitin protein ligase 1): IAGP from ClinVar; IAGP from ClinVar PMID:28492532
- ASXL3 (ASXL transcriptional regulator 3): IAGP from ClinVar PMID:25741868
- SPTBN1 (spectrin beta, non-erythrocytic 1): IAGP from ClinVar PMID:25741868
- SMAD3 (SMAD family member 3): EXP from CTD PMID:21217753; IAGP from ClinVar PMID:22167769; IAGP from ClinVar PMID:24711937
- EFEMP2 (EGF-like fibulin extracellular matrix protein 2): IAGP PMID:22440127; ISS from MouseDO
- HDAC4 (histone deacetylase 4): IEP PMID:19389706
- SLC2A10 (solute carrier family 2 member 10): IAGP from ClinVar PMID:16550171; IAGP from ClinVar PMID:17935213; IAGP from ClinVar PMID:18774132
- TGFBR1 (transforming growth factor beta receptor 1): IAGP from ClinVar; IAGP from ClinVar PMID:25741868; TAS PMID:18313409
- SERPINE1 (serpin family E member 1): treatment, ISO PMID:9697825
- ADNP (activity dependent neuroprotector homeobox): IAGP from ClinVar

Further genes annotated to more specific terms (126):
- ABCA3 (ATP binding cassette subfamily A member 3)
- ACE (angiotensin I converting enzyme)
- ACE2 (angiotensin converting enzyme 2)
- ACOX1 (acyl-CoA oxidase 1)
- ACTA2 (actin alpha 2, smooth muscle)
- ACTA2-AS1 (ACTA2 antisense RNA 1)
- ADAM10 (ADAM metallopeptidase domain 10)
- ADAM17 (ADAM metallopeptidase domain 17)
- ADM (adrenomedullin)
- AGTR1 (angiotensin II receptor type 1)
- AHCY (adenosylhomocysteinase)
- APOE (apolipoprotein E)
- ASPH (aspartate beta-hydroxylase)
- BLK (BLK proto-oncogene, Src family tyrosine kinase)
- BMERB1 (bMERB domain containing 1)
- BRAF (B-Raf proto-oncogene, serine/threonine kinase)
- CASP3 (caspase 3)
- CAV1 (caveolin 1)
- CBS (cystathionine beta-synthase)
- CCL2 (C-C motif chemokine ligand 2)
- CEP20 (centrosomal protein 20)
- COL11A1 (collagen type XI alpha 1 chain)
- COL1A1 (collagen type I alpha 1 chain)
- COL3A1 (collagen type III alpha 1 chain)
- COL5A1 (collagen type V alpha 1 chain)
- COL5A2 (collagen type V alpha 2 chain)
- COL6A3 (collagen type VI alpha 3 chain)
- CRP (C-reactive protein)
- CSF2 (colony stimulating factor 2)
- CTSB (cathepsin B)
- CXCL10 (C-X-C motif chemokine ligand 10)
- CXCL9 (C-X-C motif chemokine ligand 9)
- CXCR3 (C-X-C motif chemokine receptor 3)
- DAB2IP (DAB2 interacting protein)
- DAPK1 (death associated protein kinase 1)
- DEFB134 (defensin beta 134)
- DEFB136 (defensin beta 136)
- EDN2 (endothelin 2)
- EHF (ETS homologous factor)
- EZH2 (enhancer of zeste 2 polycomb repressive complex 2 subunit)
- FASLG (Fas ligand)
- FBN2 (fibrillin 2)
- FLNA (filamin A)
- FOLH1 (folate hydrolase 1)
- FOXE3 (forkhead box E3)
- FTL (ferritin light chain)
- FTO (FTO alpha-ketoglutarate dependent dioxygenase)
- GATA4 (GATA binding protein 4)
- GATM (glycine amidinotransferase)
- GPX1 (glutathione peroxidase 1)
- GPX3 (glutathione peroxidase 3)
- HLA-DQA1 (major histocompatibility complex, class II, DQ alpha 1)
- HLA-DRB1 (major histocompatibility complex, class II, DR beta 1)
- HMOX1 (heme oxygenase 1)
- IFNG (interferon gamma)
- IL10 (interleukin 10)
- IL1B (interleukin 1 beta)
- IL4 (interleukin 4)
- ITGAM (integrin subunit alpha M)
- ITGAV (integrin subunit alpha V)
- KNG1 (kininogen 1)
- LOC101448202 (uncharacterized LOC101448202)
- LOC107988032
- LOC113939944
- LOC126806791
- LOC126807501
- LOC126860794
- LOC126862124
- LOC126863275
- LOC130002223
- LOC130003020
- LOC130057352
- MAPK8 (mitogen-activated protein kinase 8)
- MAT2A (methionine adenosyltransferase 2A)
- MED12 (mediator complex subunit 12)
- MFAP5 (microfibril associated protein 5)
- MIAT (myocardial infarction associated transcript)
- MIR140 (microRNA 140)
- MIR363 (microRNA 363)
- MMP1 (matrix metallopeptidase 1)
- MMP12 (matrix metallopeptidase 12)
- MMP13 (matrix metallopeptidase 13)
- MMP14 (matrix metallopeptidase 14)
- MMP2 (matrix metallopeptidase 2)
- MMP3 (matrix metallopeptidase 3)
- MMP8 (matrix metallopeptidase 8)
- MTHFD1 (methylenetetrahydrofolate dehydrogenase, cyclohydrolase and formyltetrahydrofolate synthetase 1)
- MTHFR (methylenetetrahydrofolate reductase)
- MTR (5-methyltetrahydrofolate-homocysteine methyltransferase)
- MTRR (5-methyltetrahydrofolate-homocysteine methyltransferase reductase)
- MYLK-AS1 (MYLK antisense RNA 1)
- NCF1 (neutrophil cytosolic factor 1)
- NDE1 (nudE neurodevelopment protein 1)
- NNMT (nicotinamide N-methyltransferase)
- NONO (non-POU domain containing octamer binding)
- NOS2 (nitric oxide synthase 2)
- NPR1 (natriuretic peptide receptor 1)
- NR1H3 (nuclear receptor subfamily 1 group H member 3)
- P2RY12 (purinergic receptor P2Y12)
- PARP1 (poly(ADP-ribose) polymerase 1)
- PLA2G7 (phospholipase A2 group VII)
- PLOD1 (procollagen-lysine,2-oxoglutarate 5-dioxygenase 1)
- PON1 (paraoxonase 1)
- POSTN (periostin)
- PRKG1 (protein kinase cGMP-dependent 1)
- PTGS2 (prostaglandin-endoperoxide synthase 2)
- ROBO4 (roundabout guidance receptor 4)
- SELL (selectin L)
- SLC19A1 (solute carrier family 19 member 1)
- SMAD4 (SMAD family member 4)
- SMAD6 (SMAD family member 6)
- SOD2 (superoxide dismutase 2)
- SORT1 (sortilin 1)
- SRFBP1 (serum response factor binding protein 1)
- TGFB2 (transforming growth factor beta 2)
- TGFB3 (transforming growth factor beta 3)
- THSD4 (thrombospondin type 1 domain containing 4)
- TIMP1 (TIMP metallopeptidase inhibitor 1)
- TIMP2 (TIMP metallopeptidase inhibitor 2)
- TIMP3 (TIMP metallopeptidase inhibitor 3)
- TIMP4 (TIMP metallopeptidase inhibitor 4)
- TMPO (thymopoietin)
- TMPO-AS1 (TMPO antisense RNA 1)
- TSC1 (TSC complex subunit 1)
- TYMS (thymidylate synthetase)
- VKORC1 (vitamin K epoxide reductase complex subunit 1)

Disease: aortic aneurysm
An aortic disease that is characterized by an enlargement (dilation) of the aorta to greater than 1.5 times normal size.
Identifier: DOID:3627
Synonyms: Aortic Aneurysms; AORTIC DILATATION
Parent terms: is a aortic disease; is a Aneurysm
Child terms with annotated genes: Loeys-Dietz syndrome (13); thoracic aortic aneurysm (80); abdominal aortic aneurysm (75); Aortic Aneurysm, Giant Congenital (1); Aortic Rupture (7)
